# normal cellular phosphatidylethanolamine level

Organism: Schizosaccharomyces pombe
Source: PomBase single-locus phenotype annotations

A cell phenotype observed in the vegetative growth phase of the life cycle in which the amount of phosphatidylethanolamine measured in a cell is normal (i.e. indistinguishable from wild type).

Genes whose perturbation gives this phenotype (3):
- ptl1 (triacylglycerol lipase Ptl1): ptl1delta (deletion, Substance quantification) PMID:22592553
- ptl3 (triacylglycerol lipase): ptl3delta (deletion, Substance quantification) PMID:22592553
- ptl2 (triacylglycerol lipase): ptl2delta (deletion, Substance quantification) PMID:22592553

Identifier: FYPO:0002228
Synonyms: normal cellular PE level; normal cellular phosphatidylethanolamine level during vegetative growth
Parent terms: is a normal level of substance in cell during vegetative growth
